# single-stranded DNA binding

Organism: Candidozyma auris
Source: Gene Ontology annotations
Aspect: molecular function
Evidence codes: IEA electronic annotation

Binding to single-stranded DNA.

Genes annotated directly: contributes to, IEA (6):
- B9J08_000133
- B9J08_001105
- B9J08_001141
- B9J08_001305
- B9J08_005042
- B9J08_005341

Genes annotated directly: enables, IEA (12):
B9J08_000628, B9J08_000639, B9J08_000927, B9J08_002647, B9J08_003287, B9J08_004253, B9J08_004726, B9J08_005123, B9J08_005515, CJI97_004316, CJI97_005174, RAD52

Further genes annotated to more specific terms (4):
B9J08_002675, B9J08_004302, B9J08_004432, CJI97_004364

Identifier: GO:0003697
Synonyms: ssDNA binding
Parent terms: is a DNA binding
Child terms with annotated genes: sequence-specific single stranded DNA binding (3); DNA/DNA annealing activity (4)
